# epidermolysis bullosa simplex(DOID:4644)

Organism: Caenorhabditis elegans
Source: WormEnrichr library Human Diseases from WormBase 2018
Set type: genes linked to a human disease

Genes (11):
- vab-10 (Calponin-homology (CH) domain-containing protein;GAR domain-containing protein;Microtubule-actin cross-linking factor 1;Nesprin-1;Spectrin beta chain)
- ifa-4 (Intermediate filament protein ifa-4)
- ifa-1 (Intermediate filament protein A;Intermediate filament protein ifa-1)
- ifd-2 (Intermediate filament protein ifd-2)
- mua-6 (Intermediate filament protein ifa-2)
- ifb-2 (Intermediate filament protein ifb-2)
- ifb-1 (Intermediate filament protein ifb-1)
- ifd-1 (Intermediate filament protein ifd-1)
- ifc-1 (Intermediate filament protein ifc-1)
- ifa-3 (Intermediate filament protein ifa-3)
- ifc-2 (IF rod domain-containing protein;Intermediate Filament, C;Intermediate filament protein ifc-2)
